MEDICATION USE (GLUCOCORTICOIDS)
Homo sapiens, Enrichr library GWAS Catalog 2025

Set type: genes mapped to variants associated with a trait
Resource: https://www.ebi.ac.uk/gwas

Genes (15):
GSDMB, SUOX, HLA-DQA1, RORA, IL33, EMSY, GLB1, CD247, IL18R1, BACH2, D2HGDH, SLC7A10, TSLP, SMAD3, CLEC16A
